# RP11-611O2.5

Organism: Homo sapiens
Source: miEAA, NPInter mature

microRNAs (64):
hsa-miR-208a-3p, hsa-miR-520a-5p, hsa-miR-429, hsa-miR-106a-3p, hsa-miR-378e, hsa-miR-526b-3p, hsa-miR-375-3p, hsa-miR-302e, hsa-miR-374a-3p, hsa-miR-93-3p, hsa-miR-3167, hsa-miR-520e-3p, hsa-miR-520b-3p, hsa-miR-378b, hsa-miR-490-3p, hsa-miR-431-5p, hsa-miR-302b-3p, hsa-miR-499a-3p, hsa-miR-520f-3p, hsa-miR-186-3p, hsa-miR-378h, hsa-miR-106b-3p, hsa-miR-422a, hsa-miR-500b-5p, hsa-miR-410-3p,
hsa-miR-3064-3p, hsa-miR-379-3p, hsa-miR-182-3p, hsa-miR-9-5p, hsa-miR-20b-3p, hsa-miR-378d, hsa-miR-302a-3p, hsa-miR-372-3p, hsa-miR-100-5p, hsa-miR-506-3p, hsa-miR-520c-3p, hsa-miR-519d-3p, hsa-miR-373-3p, hsa-miR-378a-5p, hsa-miR-6504-3p, hsa-miR-378f, hsa-miR-1271-3p, hsa-miR-378i, hsa-miR-374b-3p, hsa-miR-892c-3p, hsa-miR-96-5p, hsa-miR-200b-5p, hsa-miR-876-5p, hsa-miR-377-3p, hsa-miR-539-3p,
hsa-miR-362-5p, hsa-miR-4676-3p, hsa-miR-208b-3p, hsa-miR-329-3p, hsa-miR-3118, hsa-miR-520d-5p, hsa-miR-452-3p, hsa-miR-378c, hsa-miR-200c-3p, hsa-miR-382-5p, hsa-miR-335-3p, hsa-miR-302d-3p, hsa-miR-212-5p, hsa-miR-3529-5p
